Organism: Homo sapiens
Source: Enrichr library lncHUB lncRNA Co-Expression
Set type: genes whose expression correlates most with the named gene across public RNA-seq samples
Resource: https://amp.pharm.mssm.edu/lnchub/

Genes (100):
- OXER1 (oxoeicosanoid receptor 1)
- TMEM208 (transmembrane protein 208)
- METTL23 (methyltransferase 23, arginine)
- ZNHIT1 (zinc finger HIT-type containing 1)
- ZGPAT (zinc finger CCCH-type and G-patch domain containing)
- AMT (aminomethyltransferase)
- SAT2 (spermidine/spermine N1-acetyltransferase family member 2)
- SIRT4 (sirtuin 4)
- MRPL34 (mitochondrial ribosomal protein L34)
- CNBD2 (cyclic nucleotide binding domain containing 2)
- FMC1 (formation of mitochondrial complex V assembly factor 1)
- PHYH (phytanoyl-CoA 2-hydroxylase)
- FAHD2A (fumarylacetoacetate hydrolase domain containing 2A)
- PLA2G12B (phospholipase A2 group XIIB)
- AMBP (alpha-1-microglobulin/bikunin precursor)
- MRPL54 (mitochondrial ribosomal protein L54)
- PCYT2 (phosphate cytidylyltransferase 2, ethanolamine)
- ABHD14B (abhydrolase domain containing 14B)
- GCHFR (GTP cyclohydrolase I feedback regulator)
- ZFAND2B (zinc finger AN1-type containing 2B)
- DDT (D-dopachrome tautomerase)
- DNAJC17 (DnaJ heat shock protein family (Hsp40) member C17)
- DGCR6L (DiGeorge syndrome critical region gene 6 like)
- MLXIPL (MLX interacting protein like)
- POR (cytochrome p450 oxidoreductase)
- NR1I3 (nuclear receptor subfamily 1 group I member 3)
- GPX4 (glutathione peroxidase 4)
- UQCC5 (ubiquinol-cytochrome c reductase complex assembly factor 5)
- TMEM42 (transmembrane protein 42)
- TACO1 (translational activator of cytochrome c oxidase I)
- ECI1 (enoyl-CoA delta isomerase 1)
- MTHFS (methenyltetrahydrofolate synthetase)
- TMEM205 (transmembrane protein 205)
- MRPL46 (mitochondrial ribosomal protein L46)
- SMIM26 (small integral membrane protein 26)
- MCRIP2 (MAPK regulated corepressor interacting protein 2)
- HSPB9 (heat shock protein family B (small) member 9)
- RGN (regucalcin)
- GLYCTK (glycerate kinase)
- PROC (protein C, inactivator of coagulation factors Va and VIIIa)
- SIL1 (SIL1 nucleotide exchange factor)
- UQCRQ (ubiquinol-cytochrome c reductase complex III subunit VII)
- ATP5PD (ATP synthase peripheral stalk subunit d)
- SDSL (serine dehydratase like)
- HAGH (hydroxyacylglutathione hydrolase)
- MED11 (mediator complex subunit 11)
- MPST (mercaptopyruvate sulfurtransferase)
- HMGCL (3-hydroxy-3-methylglutaryl-CoA lyase)
- MRPL43 (mitochondrial ribosomal protein L43)
- LIME1 (Lck interacting transmembrane adaptor 1)
- MRPL40 (mitochondrial ribosomal protein L40)
- MRPS24 (mitochondrial ribosomal protein S24)
- COX14 (cytochrome c oxidase assembly factor COX14)
- ETFB (electron transfer flavoprotein subunit beta)
- MSRB2 (methionine sulfoxide reductase B2)
- ZNF511-PRAP1 (ZNF511-PRAP1 readthrough)
- APOM (apolipoprotein M)
- PXMP2 (peroxisomal membrane protein 2)
- DDTL (D-dopachrome tautomerase like)
- SURF1 (SURF1 cytochrome c oxidase assembly factor)
- FAM3A (FAM3 metabolism regulating signaling molecule A)
- GALT (galactose-1-phosphate uridylyltransferase)
- DPM3 (dolichyl-phosphate mannosyltransferase subunit 3, regulatory)
- LMAN2 (lectin, mannose binding 2)
- NDUFA2 (NADH:ubiquinone oxidoreductase subunit A2)
- RNF181 (ring finger protein 181)
- HDDC3 (HD domain containing 3)
- BLOC1S1 (biogenesis of lysosomal organelles complex 1 subunit 1)
- MRPL22 (mitochondrial ribosomal protein L22)
- MAGIX (MAGI family member, X-linked)
- OCEL1 (occludin/ELL domain containing 1)
- GAMT (guanidinoacetate N-methyltransferase)
- GALK1 (galactokinase 1)
- ACOT8 (acyl-CoA thioesterase 8)
- ACBD4 (acyl-CoA binding domain containing 4)
- ST20-MTHFS (ST20-MTHFS readthrough)
- ARL6IP4 (ARF like GTPase 6 interacting protein 4)
- ROMO1 (reactive oxygen species modulator 1)
- GOLT1A (golgi transport 1A)
- HINT2 (histidine triad nucleotide binding protein 2)
- RBP4 (retinol binding protein 4)
- TMCO6 (transmembrane and coiled-coil domains 6)
- CLYBL (citramalyl-CoA lyase)
- MST1 (macrophage stimulating 1)
- PRADC1 (protease associated domain containing 1)
- SDHAF1 (succinate dehydrogenase complex assembly factor 1)
- UROD (uroporphyrinogen decarboxylase)
- SCRN2 (secernin 2)
- NUDT7 (nudix hydrolase 7)
- APOH (apolipoprotein H)
- PRAP1 (proline rich acidic protein 1)
- MGMT (O-6-methylguanine-DNA methyltransferase)
- NDUFB1 (NADH:ubiquinone oxidoreductase subunit B1)
- URGCP-MRPS24 (URGCP-MRPS24 readthrough)
- HSD17B8 (hydroxysteroid 17-beta dehydrogenase 8)
- RILP (Rab interacting lysosomal protein)
- RFNG (RFNG O-fucosylpeptide 3-beta-N-acetylglucosaminyltransferase)
- FUOM (fucose mutarotase)
- KGD4 (alpha-ketoglutarate dehydrogenase subunit 4)
- MMAB (metabolism of cobalamin associated B)

Set: LINC01273
